CEFSULODIN SODIUM
Homo sapiens, Harmonizome dataset DGIdb Drug Targets 2026

Link: https://dgidb.org/results?searchType=drug&searchTerms=CEFSULODIN SODIUM
Set type: drug
Association: protein-drug associations by data aggregation and curation
Measurement: association by data aggregation

Genes (8):
- GRK2 (G protein-coupled receptor kinase 2)
- GLS (glutaminase)
- PLK1 (polo like kinase 1)
- FEN1 (flap structure-specific endonuclease 1)
- USP1 (ubiquitin specific peptidase 1)
- POLI (DNA polymerase iota)
- POLK (DNA polymerase kappa)
- KDM4A (lysine demethylase 4A)
